Gene list: mhc protein complex
Species: Homo sapiens
Database: Harmonizome dataset GO Cellular Component Annotations 2015
Description: A transmembrane protein complex composed of an MHC alpha chain and, in most cases, either an MHC class II beta chain or an invariant beta2-microglobin chain, and with or without a bound peptide, lipid, or polysaccharide antigen. (Gene Ontology, GO_0042611)
Link: http://amigo.geneontology.org/amigo/term/GO:0042611
Set type: cellular component

Genes (21):
AZGP1 B2M CD74 HFE HLA-DMB HLA-DOA HLA-DOB HLA-DPA1 HLA-DPB1 HLA-DQA2 HLA-DQB1 HLA-DQB2 HLA-DRA HLA-DRB1 HLA-DRB3 HLA-DRB4 HLA-DRB5 HLA-E HLA-F HLA-G MR1
